Gene set: GOBP_CELLULAR_RESPONSE_TO_RADIATION
Species: Mus musculus
Database: MSigDB 2026.2.Mm, GO biological process
Description: cellular response to radiation
Exact source: GO:0071478

Members (189):
Tmem161a Bbc3 Eif2s1 Mapk9 Crb1 Casp9 Triap1 Yy1 Yap1 Nipbl Hsf1 Bax Spidr Cryab Cdkn2a Hyal1 Ifi207 Ptprk Hyal2 Xrcc5 Sirt1 Ercc4 Gpr52 Brca1 Pcna
Rhno1 Dhx36 Ccnd2 Brcc3 Gata3 Cyba Rrh Cul4b Map3k20 Wrn Aipl1 Nucks1 Ercc1 Ect2 Poli Sfrp2 Rhbdd1 Atr H2ac25 Gnb5 Mc1r Lig4 Npm1 Dsg1a Pde6c
Polk Atm Bak1 Chek2 Mapk14 Nsmce3 Swi5 Cops9 Gadd45a Kdm4d Bard1 Usp28 Nfatc4 Opn5 Mapk11 Trp53inp1 E2f4 Xpa Bmf Sde2 Opn4 Gpr88 Nedd4 Rpl26 Trp53
Hras Mapk13 Stk11 Actr5 Net1 Tgfb1 Prkcd Tank Fignl1 Ino80 Rbx1 Grb2 Crip1 Rpgr Crebbp Slc24a4 Mettl3 Pbk Fbxw7 Ep300 Pcp2 N4bp1 Noc2l Aqp1 Lcn2
Zmpste24 Egr1 Rnf168 Map2k3 Dsg1c Brcc3dc Brca2 Slc24a2 Nlrp1b Pold1 Mme Rad9a Ppid Opn1mw Ddb1 Prap1 Cers1 Tspyl5 Gnat2 Opn3 Pierce1 Hyal3 Map2k6 Xpc Arr3
Mmp1b Rgs9 Aurkb Polh Kdm1a H2ax Rp1 Eif2ak4 Rbl2 Parp1 Trex1 Ints7 Blm Rad1 Elk1 Ruvbl2 Pold3 Grk1 Ddias Dsg1b Tnf Gtf2h5 Cdkn1a Tnks1bp1 Gnat1
Mmp9 Bcl2l1 Tlk2 Trpm1 Rad51ap1 Rad51 Timp1 Rgr Snai2 Nscme3l Fbxo4 Pik3r1 Hus1 Rhob Gucy2e Mfap4 Clock Smpd1 Mmp3 Babam2 Cul4a Ddb2 Rad9b Rho Zbtb1
Gnb3 Eef1d Mmp2 Mtch2 Tmem109 Nlrp1a Opn1sw Itgb6 Sfrp1 Rnf4 Xrcc6 Akt2 Mdm2 Ei24
